facioscapulohumeral
Homo sapiens, Harmonizome dataset GeneRIF Biological Term Annotations

Set type: biological term
Association: gene-biological term associations from literature-supported statements describing functions of genes
Measurement: association by literature curation

Genes (16):
CAPN3, CRYM, CTCF, DMD, DUX4, DUX4L1, FAT1, FRG1, FRG2, FSHMD1A, FXR1, LMNA, MYF5, SLC25A4, SMCHD1, VCP
